Disease: Pierson syndrome
Species: Homo sapiens
Database: Orphanet rare diseases and associated genes
Description: A rare primary glomerular disease characterized by the association of congenital nephrotic syndrome, early onset renal failure and ocular anomalies with microcoria and severe neurodevelopment deficits.
Identifier: ORPHA:2670
Parent terms: is a Anterior segment developmental anomaly with extraocular manifestations; is a Disorder with multisystemic involvement and glomerulopathy

Associated genes (1):
- LAMB2 (laminin subunit beta 2): disease-causing germline mutation(s) (loss of function), PMID:24944146
